neurobehavioral manifestations
Homo sapiens, Harmonizome dataset GAD Gene-Disease Associations

Signs and symptoms of higher cortical dysfunction caused by organic conditions. These include certain behavioral alterations and impairments of skills involved in the acquisition, processing, and utilization of knowledge or information. (Experimental Factor Ontology, EFO_0004364)

Set type: disease
Association: gene-disease associations curated from genetic association studies
Measurement: genetic association by data aggregation from genome-wide association and other genetic association studies

Genes (9):
ATRNL1, CRTC3, DCDC2, FAM110C, KCTD2, MYRIP, PKNOX1, SHLD1, TMEM245
